Organism: Homo sapiens
Source: ChEA3 tissue library, circulatory
Content: genes co-expressed with the factor in samples of this tissue

Co-expressed genes (300):
DMWD, DNMT3A, FAM110D, ZC3HAV1, ETV6, SOX12, TGIF2, IL1RAPL1, FZD5, HNRNPA0, ZDHHC8BP, USP27X, FKBP1C, ICA1, COG8, TBX6, RAPGEF4, NUDT19, ZNF2, ATP8A2, HOMEZ, GCM1, ZNF317, FAM124A, BAP1,
PAQR7, METTL2A, PLAG1, DEDD, RP11-111F16.2, SLC4A1, HTATSF1P1, NOL4L, CNOT9, CFAP157, NUTF2, CIAO3, SLC25A48, RAD52, NEK8, RHOXF2B, DLX6, PCDHA5, CTD-2369P2.10, AC004386.4, RP5-928E24.4, TAPBP, FKBP9P1, RPS3AP46, CRB1,
DUSP7, CNTD1, IGHMBP2, LYPD4, AC073055.2, Z97634.3, YY1, DCAKD, SLITRK2, HMGN2P17, SLITRK1, GJD2, GRM3, LIN52, ZNF688, RP11-154D6.2, NOG, MYO3B, LRRC4C, EEF1A1P31, TBR1, IFNL3P1, GDF11, APOOL, MIXL1,
PNPLA1, RPS13P2, ARX, GGT6, KAT7, AC013470.8, RP11-492D6.3, TTLL2, ABC13-47656900H15.1, KLHDC7A, SIX3, CIROZ, BICDL2, PDZD7, SLC17A8, AC091493.1, CTC-479C5.12, ASIC2, CACNA1E, RP1-296G17.3, PRRT2, MARCHF6, DCP1A, SLC7A9, IQCN,
OR9Q1, STK31, RP11-354K4.1, CASKIN1, PER2, G6PC2, AARS1P1, ABC12-47043100G14.2, ABHD17AP7, AC003958.6, AC004062.2, AC004866.1, AC005040.3, AC005042.1, AC005176.1, AC005176.3, AC005178.1, AC005626.3, AC005741.2, AC005777.3, AC005794.1, AC006070.12, AC006133.7, AC006328.1, AC006328.9,
AC006335.10, AC006390.4, AC006499.9, AC007115.3, AC007322.1, AC007322.3, AC007322.5, AC007742.3, AC007967.2, AC007967.4, AC008622.1, AC008641.1, AC008984.7, AC009161.1, LINC03052, AC009237.6, AC009477.7, AC009480.4, AC009491.1, AC009892.2, AC009947.5, AC009969.1, AC010086.5, AC010141.1, AC010141.6,
AC010141.8, AC010154.2, AC010518.2, AC010518.3, AC011233.2, AC011380.1, AC012005.2, AC012075.1, AC012363.1, AC013410.2, AC013442.1, AC015818.6, AC016734.1, AC018696.4, AC018880.1, AC018902.1, AC019185.3, AC022210.1, AC023274.4, AC023274.6, AC024082.3, AC026449.1, AC027124.2, AC027124.3, AC053503.2,
AC055866.1, AC062016.3, AC063956.1, AC063956.2, AC068287.1, AC069499.1, AC073130.2, AC073464.6, AC078974.2, AC087499.8, AC087651.1, AC090955.5, AC091069.1, AC091304.1, AC092170.1, AC092601.1, AC092628.3, AC097463.2, AC097499.2, AC098784.1, AC103563.3, AC103563.6, AC104581.1, AC105009.1, AC106901.1,
AC112719.1, AC114755.2, AC126407.1, AC127391.3, AC133104.2, AC136616.3, AC137675.1, AC138623.1, AC171558.2, ADAM20P3, AF196972.10, AF228730.5, AF238380.8, AGPAT5P1, AL031601.4, AL049872.1, AL135842.1, AL138751.1, AL158839.1, AL162426.1, AL356135.1, AL591704.7, AL645922.1, AP000244.11, AP000350.8,
AP000567.27, AP000648.3, AP000705.6, AP000859.4, AP001506.1, AP001888.1, AP006294.2, AP1B1P2, APOOP3, ARAFP1, ARAFP2, ARAFP3, ARL2BPP7, ARL2BPP8, ARL5AP1, ATP5MC1P8, ATP6V0E1P4, B3GNT2P1, BCRP9, BNIP3P31, BOD1P2, BOLA3P1, BPY2DP, BRD9P1, BRK1P2,
BRWD1P1, BRWD1P2, BTBD7P2, BTG4P1, BUB1P1, C1QL1P1, CDRT15P5, C2orf69P4, CALML5, CDY12P, CDY13P, CDY14P, CDY15P, CDY17P, CDY19P, CDY1B, CDY23P, CDY2B, CDY5P, CDY8P, CDY9P, CEND1P1, CFTRP3, CH17-132F21.4, CH17-184J24.2,
CH17-184J24.3, CH17-184J24.4, CH17-184J24.5, CH17-212P11.6, CH17-212P11.8, CH17-220P3.1, CH17-220P3.2, CH17-220P3.3, CH17-223I5.1, CH17-223I5.10, CH17-223I5.7, CH17-333M13.2, CH17-60O17.6, CHEK2P3, CHEK2P4, CLUHP2, COX6CP8, CR753845.1, CR759815.1, CR847794.1, CRIP1P1, CRYGEP, CRYGGP, CST11, CST9LP2

Transcription factor: HOXA3 (homeobox A3)
